Disease: Hyperextensibility at elbow
Species: Homo sapiens
Database: DisGeNET, all sources
UMLS: C4023808
Class: Anatomical Abnormality

Score 0.1 to 0.3 (11):
COL2A1, COL5A1, CPT2, MTOR, KMT2A, PEX1, PTCH1, SON, SMC1A, SYNGAP1, MORC2
